# adult metathoracic segment anterior compartment

Organism: Drosophila melanogaster
Source: FlyBase phenotype annotations (phenotypic class, or the anatomical structure affected)

Any adult segment anterior compartment (FBbt:00111573) that is part of some metathoracic segment (FBbt:00000019).

Genes whose perturbation gives this phenotype (2):
- Dsp1 (Dorsal switch protein 1): Dsp1<1> PMID:11139505
- Ubx (Ultrabithorax): Ubx<MX1> PMID:3917555; Ubx<bx-34eprv> PMID:2124969; Ubx<MX3> PMID:3917555; 7 more

Identifier: FBbt:00111578
Parent terms: is a adult thoracic segment anterior compartment; part of adult metathoracic segment
